Transcription factor: MYF5 (myogenic factor 5)
Species: Homo sapiens
Database: ChEA3 tissue library, circulatory
Content: genes co-expressed with the factor in samples of this tissue

Co-expressed genes (300):
NPPC, KRT35, APLNR, CLEC3B, RP3-509I19.1, EIF4EBP2P1, GJA4, GDF3, EIF1P2, ACKR4, ASS1P11, MRPL45P1, RBP1, RTN4RL1, AK6P1, ITLN1, CTD-2020P22.1, OR7E109P, RP11-475C16.1, RPL29P3, RP11-188I24.1, UGT1A11P, BMP6P1, AC007568.1, CACNA1S,
KB-1269D1.8, AC107983.4, ZNF467, NREP, BNIP3P35, SLC44A5, PCDHB7, TRIM39-RPP21, SLCO2A1, RAMP2, DLL1, RP11-108M12.2, LYPD2, AC073072.7, RPL29P7, MAGEH1, LINGO1, ZFYVE9P1, MORF4L1P6, NKAIN2, AC011043.1, CHRM1, B3GNT3, RP11-564A8.4, RPS3AP43,
SLC40A1, RNASE1, RP3-419C19.2, APOBEC1, JPH3, CH507-210P18.3, TAS2R8, AQP5, BIN2P2, ZNF733P, PIK3R3, CROT, GDPD5, CPE, PROCR, GPR146, SLC30A3, RPL13P12, CDK2AP2P3, RAB6B, UBFD1P1, RPL3P2, ACKR3, HAPLN3, ABCD1P3,
SERPINH1P1, GATA3, ADGRL1, PLTP, RPS26P31, PCMTD1, CPXM1, ZNF423, RP11-703I16.2, GS1-184P14.2, RP11-29O6.2, RP3-334F4.2, CTA-351J1.1, IL11RA, C3orf86P, FKBP4P7, ARHGAP28, GAL3ST3, MAGEB6B, TMCC3, RASSF9, PDE9A, KCTD12, RPL9P7, RPL13P,
MMP24, LYPLA1P1, COL23A1, GUCY1A1, LL22NC03-22A12.9, RPSAP45, LEPR, AC114755.4, RP5-984P4.1, PIK3C2B, RP11-97C18.1, PVALB, JPH4, RPS15AP5, KB-1592A4.16, AC092568.1, FOXC2, ALDOAP2, THUMPD1P1, RUNX1T1, ATP5F1AP2, CYYR1, AC016894.1, LYPD6B, RAB42P1,
RPSAP55, HOXA10-HOXA9, RPS10P28, RP11-1029M24.1, NTSR2, MMP28, PLSCR4, RP11-92C4.4, AR, NPR1, EMCN, RPL29P12, GRHL3, MTND2P9, OLFML2A, RP13-266I11.1, KLHL4, MYH1, YTHDC2, PLVAP, CYP4X1, CH25H, MAFB, RPL5P31, AC068522.4,
EEF1A1P24, RP11-553P9.1, BGN, KLHL13, NOS1, CALCRL, RP11-745A24.2, SLC10A6, AC090453.1, SULF1, EEF1A1P33, TSPAN5, RASSF10, ANKRD46, GAPDHP46, EEF1A1P22, CMBL, DEGS2, RPS26, TMEM161BP1, AGBL5, RP11-212P7.1, RPL12P33, RP3-375P9.2, KCNJ18,
TPT1P5, TRIM5, SLC35G4, AHCYL2, MYCL, NAXE, MMP15, DDX6P2, ZNF561, ENPP7P11, CH17-53B9.2, MRRFP1, RPL18AP14, RP11-355K23B.1, RP4-595K12.1, RP11-7D5.2, RP11-169K16.8, EEF1A1P29, RP11-183G22.1, RP11-435I10.4, SLC26A7, RP11-65B23.5, RP11-10D7.5, EEF1A1P13, CICP24,
RP11-777J24.1, RP4-614C10.3, RPS3AP50, ZMAT3, RP5-1158E12.2, RPL10P1, EBF4, ZNF362, RP11-158O16.1, RP4-706A16.3, SSTR4, RPSAP2, RP11-361A23.3, C17orf58, FECHP1, CASP3P1, SNX22, RALGAPA2, RFK, RP11-566F5.2, TACC1P1, THSD1, USP51, RP11-224P11.1, MDK,
TMEM221, FLRT2, PRICKLE1, TSPAN18, EIF4A1P1, RPL5P8, RPL21P75, BNIP3P6, ADGRA2, AP000281.1, PRCP, ACTG1P12, RPL5P5, RP11-267D19.2, BCAM, ADGRG6, CTC-260F20.3, HOXA11, RP11-566F5.1, MRAP2, NUCLEOLINP2, RPSAP67, RP11-24H1.1, MATN2, RP11-159H3.1,
RPL7P11, RPSAP6, EEF1A1P20, ZNF711, COL9A3, NUS1P2, ELN, TPT1, RP11-219G10.1, ADAMTS18, CSNK1A1L, RPS5P7, RP11-259P15.3, FOXC1, LDHBP3, ST8SIA6, NRG1, PBX2P1, OR5G3, OR5AK4P, RP11-206P5.2, CTC-507E12.1, FEM1AP4, RPL15, C1orf226,
KYNUP1, CTD-2315A10.2, C5orf67, CYP39A1, RBBP4P4, HMGN3, MYRIP, RP11-452G18.1, TFPI, RP11-710E1.1, STOM, RPS3AP22, RP11-439L8.2, CUL1P1, RPL15P4, RP5-1057J7.1, RP11-322A17.1, CCT6P4, RPL7P47, RP11-815J4.6, VDAC2P3, RPS28, HMGN1P36, NXT1P1, RPL17P26
